microRNA set: PTGER4
Species: Homo sapiens
Database: miEAA, NPInter mature

microRNAs (1):
- hsa-miR-92a-1-5p
